# Syphilis

Organism: Homo sapiens
Source: Enrichr library Jensen DISEASES
Set type: genes associated with a disease
Resource: http://diseases.jensenlab.org/

Genes (21):
MYH9, TPR, APOH, EXTL3, PART1, DDX41, SNORA22, PARP15, EPHX4, PRCC, CD79A, CD40LG, RNF112, POLA1, FLYWCH1, CD4, TTC3, CD8A, RIT2, EPB41L3, TES
